atrial cardiac muscle cell development
Rattus norvegicus, Gene Ontology annotations

The process whose specific outcome is the progression of an atrial cardiac muscle cell over time, from its formation to the mature state. Cardiac muscle cells are striated muscle cells that are responsible for heart contraction. The atrium is the part of the heart that receives blood into the organ.

Identifier: GO:0055014
Synonyms: atrial cardiomyocyte development; atrial heart muscle development
Parent terms: is a cardiac muscle cell development; part of atrial cardiac muscle cell differentiation
Aspect: biological process
Evidence codes: ISO sequence orthology

Genes annotated directly (2):
- Nkx2-6 (NK2 homeobox 6): involved in, ISO
- Fhl2 (four and a half LIM domains 2): involved in, ISO
